Organism: Homo sapiens
Source: miEAA, NPInter mature

microRNAs (92):
hsa-miR-518e-3p hsa-miR-548v hsa-miR-146b-3p hsa-miR-3163 hsa-miR-532-3p hsa-miR-494-3p hsa-miR-378a-3p hsa-miR-125a-3p hsa-miR-16-1-3p hsa-miR-23c hsa-miR-590-3p hsa-miR-323b-3p hsa-miR-27a-3p hsa-miR-649 hsa-miR-539-5p hsa-miR-642a-5p hsa-miR-376b-3p hsa-miR-522-3p hsa-miR-4282 hsa-miR-3158-3p hsa-miR-146a-3p hsa-miR-3119 hsa-miR-523-3p hsa-miR-125b-1-3p hsa-miR-143-3p
hsa-miR-488-3p hsa-miR-1539 hsa-miR-4270 hsa-miR-4303 hsa-miR-23a-3p hsa-miR-15b-3p hsa-miR-144-3p hsa-miR-519b-3p hsa-miR-4254 hsa-miR-379-3p hsa-miR-27b-3p hsa-miR-302a-3p hsa-miR-145-3p hsa-miR-23b-3p hsa-miR-544b hsa-miR-526a-5p hsa-miR-501-3p hsa-miR-3115 hsa-miR-126-3p hsa-miR-4319 hsa-miR-4770 hsa-miR-513a-3p hsa-miR-518d-3p hsa-miR-4275 hsa-miR-1321
hsa-miR-1200 hsa-miR-1827 hsa-miR-519c-3p hsa-miR-2116-3p hsa-miR-556-3p hsa-miR-34c-3p hsa-miR-520a-3p hsa-miR-759 hsa-miR-520c-3p hsa-miR-1237-3p hsa-miR-500a-3p hsa-miR-433-3p hsa-miR-3182 hsa-miR-548k hsa-miR-3074-3p hsa-miR-543 hsa-miR-3116 hsa-miR-656-3p hsa-miR-6088 hsa-miR-194-5p hsa-miR-3143 hsa-miR-130a-3p hsa-miR-376a-3p hsa-miR-4267 hsa-miR-944
hsa-miR-552-3p hsa-miR-519a-3p hsa-miR-3145-3p hsa-miR-650 hsa-miR-203a-3p hsa-miR-302c-3p hsa-miR-545-3p hsa-miR-3120-3p hsa-miR-518f-3p hsa-miR-4324 hsa-miR-323a-3p hsa-miR-525-3p hsa-miR-139-3p hsa-miR-150-3p hsa-miR-766-3p hsa-miR-517-5p hsa-miR-3164

microRNA set: NPR3
